Gene list: GOBP_CELLULAR_RESPONSE_TO_EXOGENOUS_DSRNA
Species: Homo sapiens
Database: MSigDB 2026.2.Hs, GO biological process
Description: cellular response to exogenous dsRNA
Exact source: GO:0071360

Members (16):
OAS1 IFIH1 ZC3HAV1 OAS3 PQBP1 IRF3 IFIT1 IFNB1 MAVS ZCCHC3 CGAS MUL1 RIGI STING1 CAMP DHX9
